Organism: Homo sapiens
Source: Enrichr library Rare Diseases AutoRIF Gene Lists
Set type: genes associated with a disease
Resource: https://amp.pharm.mssm.edu/geneshot/

Genes (110):
TYRP1, BAP1, HPS5, TNF, CDKN1A, RCVRN, HPD, GNA11, COIL, MC1R, ANG, PDCD1, FASLG, CCL2, BRCA2, FAS, TRPM1, TYR, CASP3, GNAQ, CDKN1B, CD80, BID, RPE, PROM1,
NRAS, PAM, BRAF, C3, OCA2, RB1, HLA-DRB1, SLN, GPR143, POMC, RET, MITF, RHO, MDM2, PTEN, EPCAM, SF3B1, FGF2, SOX10, MLANA, BCR, ABO, PCNA, OCM, CRP,
NPS, MAGEA3, BAD, REN, TF, VEGFA, CDK4, F10, MAGEA1, POLE, MKI67, CHIA, AMT, PTGS2, CD68, TLE5, HLA-A, HP, SRF, XPA, GAN, SP6, BRCA1, ITCH, BAX,
CTLA4, KIT, EGF, KY, TG, NF1, HGF, MTOR, SRI, HPS6, MVD, SOBP, MIB1, MARCO, ICAM1, STH, MYC, GPNMB, XPC, PMEL, CD34, CD44, EIF1AX, GPI, TERT,
EGFR, ERG, CASP8, TAP1, ARC, CDKN2A, CPE, CD4, PRAME, NODAL

Gene list: Ocular melanoma
